Organism: Drosophila melanogaster
Source: Alliance of Genome Resources disease annotations
Evidence codes: IEA electronic annotation

Associated genes (2):
- Trm7-32 (tRNA methyltransferase 7-32): implicated via orthology, IEA based on FTSJ1 (Hsa), Ftsj1 (Mmu) | implicated, CEC (Trm7-32<K28A>) PMID:36720500; CEC (PBac{RB}Trm7-34<e02001>|Trm7-32<K28A>) PMID:36720500
- Trm7-34 (tRNA methyltransferase 7-34): implicated, CEC (PBac{RB}Trm7-34<e02001>|Trm7-32<K28A>) PMID:36720500; CEC (PBac{RB}Trm7-34<e02001>) PMID:36720500 | implicated via orthology, IEA based on FTSJ1 (Hsa), Ftsj1 (Mmu)

Disease: non-syndromic X-linked intellectual disability 9
A non-syndromic X-linked intellectual disability characterized by nonprogressive intellectual disability that has material basis in hemizygous mutation in the FTSJ1 gene on chromosome Xp11.23.
Identifier: DOID:0112034
Synonyms: FTSJ1-RELATED CONDITION; FTSJ1-RELATED DISORDERS; INTELLECTUAL DISABILITY, X-LINKED 9; MRX44; MRX9; XLID9
Parent terms: is a non-syndromic X-linked intellectual disability; is a X-linked recessive disease
